# PMC3064265-NIHMS252278-supplement-3.xls-A Interactions-Supplementary Table 2 DUB Data No Control ZUP1

Organism: Homo sapiens
Source: Enrichr library Rummagene transcription factors
Set type: gene sets mined from supplementary tables of open-access papers
Resource: https://rummagene.com/

Genes (99):
- ATXN3 (ataxin 3)
- BAP1 (BRCA1 associated deubiquitinase 1)
- BRCC3 (BRCA1/BRCA2-containing complex subunit 3)
- COPS5 (COP9 signalosome subunit 5)
- COPS6 (COP9 signalosome subunit 6)
- CYLD (CYLD lysine 63 deubiquitinase)
- EIF3F (eukaryotic translation initiation factor 3 subunit F)
- EIF3H (eukaryotic translation initiation factor 3 subunit H)
- JOSD1 (Josephin domain containing 1)
- JOSD2 (Josephin domain containing 2)
- OTUB1 (OTU deubiquitinase, ubiquitin aldehyde binding 1)
- OTUB2 (OTU deubiquitinase, ubiquitin aldehyde binding 2)
- OTUD1 (OTU deubiquitinase 1)
- OTUD4 (OTU deubiquitinase 4)
- OTUD5 (OTU deubiquitinase 5)
- OTUD6B (OTU deubiquitinase 6B)
- OTUD7B (OTU deubiquitinase 7B)
- PAN2 (poly(A) specific ribonuclease subunit PAN2)
- PARP11 (poly(ADP-ribose) polymerase family member 11)
- PSMD14 (proteasome 26S subunit, non-ATPase 14)
- PSMD7 (proteasome 26S subunit, non-ATPase 7)
- STAMBP (STAM binding protein)
- STAMBPL1 (STAM binding protein like 1)
- TAF1D (TATA-box binding protein associated factor, RNA polymerase I subunit D)
- TNFAIP3 (TNF alpha induced protein 3)
- UCHL1 (ubiquitin C-terminal hydrolase L1)
- UCHL3 (ubiquitin C-terminal hydrolase L3)
- UCHL5 (ubiquitin C-terminal hydrolase L5)
- USP1 (ubiquitin specific peptidase 1)
- USP10 (ubiquitin specific peptidase 10)
- USP11 (ubiquitin specific peptidase 11)
- USP12 (ubiquitin specific peptidase 12)
- USP13 (ubiquitin specific peptidase 13)
- USP14 (ubiquitin specific peptidase 14)
- USP15 (ubiquitin specific peptidase 15)
- USP16 (ubiquitin specific peptidase 16)
- USP17L1 (ubiquitin specific peptidase 17 like family member 1)
- USP17L10 (ubiquitin specific peptidase 17 like family member 10)
- USP17L11 (ubiquitin specific peptidase 17 like family member 11)
- USP17L12 (ubiquitin specific peptidase 17 like family member 12)
- USP17L13 (ubiquitin specific peptidase 17 like family member 13)
- USP17L15 (ubiquitin specific peptidase 17 like family member 15)
- USP17L17 (ubiquitin specific peptidase 17 like family member 17)
- USP17L18 (ubiquitin specific peptidase 17 like family member 18)
- USP17L19 (ubiquitin specific peptidase 17 like family member 19)
- USP17L2 (ubiquitin specific peptidase 17 like family member 2)
- USP17L20 (ubiquitin specific peptidase 17 like family member 20)
- USP17L21 (ubiquitin specific peptidase 17 like family member 21)
- USP17L22 (ubiquitin specific peptidase 17 like family member 22)
- USP17L24 (ubiquitin specific peptidase 17 like family member 24)
- USP17L25 (ubiquitin specific peptidase 17 like family member 25)
- USP17L26 (ubiquitin specific peptidase 17 like family member 26)
- USP17L27 (ubiquitin specific peptidase 17 like family member 27)
- USP17L28 (ubiquitin specific peptidase 17 like family member 28)
- USP17L29 (ubiquitin specific peptidase 17 like family member 29)
- USP17L3 (ubiquitin specific peptidase 17 like family member 3)
- USP17L30 (ubiquitin specific peptidase 17 like family member 30)
- USP17L4 (ubiquitin specific peptidase 17 like family member 4)
- USP17L5 (ubiquitin specific peptidase 17 like family member 5)
- USP17L6P (ubiquitin specific peptidase 17 like family member 6, pseudogene)
- USP17L7 (ubiquitin specific peptidase 17 like family member 7)
- USP17L8 (ubiquitin specific peptidase 17 like family member 8)
- USP18 (ubiquitin specific peptidase 18)
- USP19 (ubiquitin specific peptidase 19)
- USP2 (ubiquitin specific peptidase 2)
- USP20 (ubiquitin specific peptidase 20)
- USP21 (ubiquitin specific peptidase 21)
- USP22 (ubiquitin specific peptidase 22)
- USP25 (ubiquitin specific peptidase 25)
- USP26 (ubiquitin specific peptidase 26)
- USP28 (ubiquitin specific peptidase 28)
- USP29 (ubiquitin specific peptidase 29)
- USP3 (ubiquitin specific peptidase 3)
- USP30 (ubiquitin specific peptidase 30)
- USP32 (ubiquitin specific peptidase 32)
- USP33 (ubiquitin specific peptidase 33)
- USP36 (ubiquitin specific peptidase 36)
- USP37 (ubiquitin specific peptidase 37)
- USP38 (ubiquitin specific peptidase 38)
- USP39 (ubiquitin specific peptidase 39)
- USP4 (ubiquitin specific peptidase 4)
- USP41P (ubiquitin specific peptidase 41, pseudogene)
- USP42 (ubiquitin specific peptidase 42)
- USP43 (ubiquitin specific peptidase 43)
- USP44 (ubiquitin specific peptidase 44)
- USP45 (ubiquitin specific peptidase 45)
- USP46 (ubiquitin specific peptidase 46)
- USP48 (ubiquitin specific peptidase 48)
- USP49 (ubiquitin specific peptidase 49)
- USP5 (ubiquitin specific peptidase 5)
- USP50 (ubiquitin specific peptidase 50)
- USP53 (ubiquitin specific peptidase 53)
- USP6 (ubiquitin specific peptidase 6)
- USP7 (ubiquitin specific peptidase 7)
- USP8 (ubiquitin specific peptidase 8)
- USPL1 (ubiquitin specific peptidase like 1)
- VCPIP1 (valosin containing protein interacting protein 1)
- YOD1 (YOD1 deubiquitinase)
- ZRANB1 (zinc finger RANBP2-type containing 1)

Study: PMC3064265
